Gene set: superficial stratum of r11Tr
Species: Mus musculus (genes given as human orthologs)
Database: Harmonizome dataset Allen Brain Atlas Adult Mouse Brain Tissue Gene Expression Profiles
Set type: tissue
Association: gene-tissue associations by differential expression of gene across tissues
Measurement: gene expression by in situ hybridization

High expression (1642):
C16orf95 GABPB1 AFM CHP2 DHRS4 TIMM9 RMP64 ATP9A CBX1 ERBB3 GUCD1 C14orf39 TSEN2 CIB4 HOXC9 MRPL43 IVD GEMIN7 TICAM2 KIAA2013 F2RL2 MED21 ARL9 ZNF354C MEIS3
PSCA MAP3K14 TRMT2B OSGEPL1 VAX2 TXLNG TNRC18 CYP2C18 SLC45A4 SCFD2 ERICH6B ALKBH6 POLG2 DKC1 PTGFR VPS72 ZNF438 ADAP2 TNNI2 OIT3 TEN1 TMED6 TMEM171 SERTAD3 USP36
SART1 BCLAF1 CAPG ZNF729 PINX1 CEP57L1 ZBTB37 NFAM1 GP2 CCDC87 RALGPS1 STK35 CARD19 H2AJ MICU3 NEK4 GATA5 DUSP28 HOXA3 IQSEC3 PROX2 ZNF597 ASCC3 RILP GLYAT
GFUS PLCD4 COQ10A MUM1 THUMPD2 SYNE4 CCDC120 GIGYF1 CA13 VEGFA PAX1 ASPRV1 PIK3R6 DLX3 HORMAD2 KIAA0930 ABCA5 NSUN6 RSPO4 KCTD5 PRIM1 POLM SLC7A1 WDR41 CLDN17
SLC9A4 PDCD10 KANSL3 ABCG1 ACOXL C19orf81 SHLD2 SMIM24 CLVS1 KRTAP13-2 MORC4 FBXL17 HERC4 LKAAEAR1 MRRF SHROOM2 ACAP3 HEXIM2 AZI2 PTRH1 USP42 ACBD6 LRP12 ITGBL1 PAIP2
HSD17B1 TNFSF13B EXOC3 TAF1B NUP85 PTPN7 PDS5B UQCC6 HEXA HOXB1 GPANK1 TLCD3A HSPB6 SGO1 CMC1 PLA2G12A ZNF398 GP6 XPOT ARHGAP30 GAS2 SPATA20 CCDC158 PCYOX1L SPOUT1
MRM1 SPIRE2 PCDHB11 PLD5 RUNX3 LYG1 TAF2 KRT81 FFAR2 ZNF592 UBAC1 MYRFL KCNK5 CHRNE TMIE GLRX3 ADAMTS5 NDUFA12 TOPORS FLVCR2 HOXB5 UBL4A TMC7 SLC25A10 TBCB
HOXA5 SLC34A1 GRIK4 TMEM217 HCFC1R1 HSP90AB1 VPS41 SUPT16H CREB3L2 IQCB1 GZF1 SP6 TUBGCP4 ZNF638 HPD MISP ABRAXAS1 ASIC1 ZNF367 LOC100652824 GLUD1 TOMM40 SMC2 TEX9 TSTD2
SUOX H2AZ1 IKZF3 CLDND1 PGS1 ATP6V0D2 MS4A7 USP31 PNLIPRP1 PICK1 ARK2N UBTD1 WFDC9 ERCC4 ZDHHC17 LYSMD2 NUP188 LYZL6 MIDEAS BEST2 PARD6B NR1D2 GPR21 SLC7A13 ENTPD7
IWS1 TBL3 TCEANC2 APOA4 FASTKD3 GBP2 FLI1 CR1L LRRC75B THAP7 PATL2 TRIM31 DDA1 SPMIP10 BAZ1B VWA5B2 LZTS2 SLC9A1 C9orf85 HARS2 KMT2B NPPC SCN4A BCAS2 SPMIP3
ARPC5L PRSS42P RAB10 RAB9B FAN1 IL10RB SPZ1 LPAR6 CFAP300 BRCC3 TRAPPC11 TCAP DVL2 LSM6 CDK6 EPHA10 GDF1 ZNF384 SCG3 FBXW9 TUSC1 RRP9 COXFA4L3 PSMD7 OSBPL9
MRTO4 TRAM1L1 HSDL1 CD177 SIRT2 ADAM7 GOLPH3 ATP1A4 TROAP LITAF LRRC20 PGLYRP1 WASF2 DUOXA1 IL12RB2 SNRPD1 CDCA5 RBM48 PRPF6 TBC1D5 ASAP2 PFKFB3 WDR35 PGAP6 DCAF12L2
UCK2 ST8SIA6 CCDC71L YTHDC2 RPS4Y1 RAG1 KHDC4 TLE6 BICD2 DNMBP DNAJC9 LOC102723545 XPO4 REM2 FOXR2 GLOD5 C16orf96 CD40LG CLPTM1 ARL13B KIAA0825 PI4K2A KCNK16 PSTK RPS19BP1
CDCA4 ZC3H8 E2F4 REN ARID5B C18orf32 ADAMTS6 SEMA5B PTHLH IRF5 STK36 SERINC1 DENR STAT5A MARK1 PIRT ZC3H12A ASXL2 C16orf54 SFMBT2 AMOTL2 NDUFS6 TTC24 HOXA7 MAP7D1
MBD3L1 CNNM3 ADTRP HHIPL1 TNS4 ABHD17C TMEM67 KLHL42 TMEM168 RNF126 PCDH9 LCN6 CARNS1 GDAP1L1 IKBKG PDCD2L UBXN7 UTRN TRIM2 GMEB2 SULT1B1 TLCD3B EFCC1 DTNBP1 GAL3ST4
POU3F2 H2BC18 ZCCHC7 ZC3H14 HAT1 OTUD4 MYLK4 PLK4 GDI2 NSD1 KIF24 LTV1 FAM168B IFT88 HABP4 TAF13 SUMO3 MED28 PIGQ IL36B MAGEE2 NRF1 RPS20 TAS2R41 NXF1
JPT2 KIRREL1 GPATCH2L DNAH7 SNRPA1 GALNT6 IL38 PRSS35 OARD1 SPEM2 PLEKHG4 CHCT1 ANKRD34A RTL3 SLC71A2 SGF29 SMIM3 YOD1 ACSF3 PIP5KL1 COL20A1 THNSL1 IFNGR1 PAX8 TRIM60
SLC39A9 MLEC TPRA1 CHMP2B KCNQ1 PRKAR1A RRH PPP4R3B C12orf71 RNASE11 ZNF473 WWC2 FLVCR1 IL12B TBC1D10B COPS7B LRRIQ3 FN3K KCNMB2 AKAP3 POLR2J GEN1 UNK ZCCHC24 MPZL3
IQCF5 TSLIG3A WNT5B SACK1A CPEB2 ZDHHC1 FYRD1 GULP1 SSRP1 ACTR10 SYNJ1 NHSL1 MMP8 CIMIP2B SHCBP1 PFKFB1 ZC3H6 MRM2 PIK3CA SDR9C7 AGTPBP1 FBXO16 SPOCK1 SPMIP8 NOG
NFKB1 INVS PSME2 SAMD8 GNA13 KAT2B MAP2 CHMP4C NABP1 SLC27A2 ZNHIT6 NFKB2 CDX2 TOR1AIP1 GABRA3 KPNA1 GFER IL33 CCR1 ZNRF2 GPR68 RGL2 CRAMP1 ZC3H7B LRRK1
ZNF595 DNAJC18 CIMIP4 TBX20 MMRN2 CAVIN4 FAP MBNL1 XCR1 TCAF2 PWWP3B TNFSF12 MRNIP P4HTM HTR2B OPA1 CDKL3 HOXD3 ARSA OSER1 TMOD1 CHCHD4 COMMD1 TPCN2 TC2N
EFCAB14 ATXN7L3 FBXO31 DCLRE1A TGFBRAP1 BRMS1 ZNF879 PTPRCAP IRF6 MTMR3 ADAMTS20 EIF1AY C1orf216 RP9 GBF1 MGAT5B ZBTB26 ELP6 LARP4B CAPZB TSACC TBC1D16 VPS33B NPVF ANAPC1
TOGARAM1 ARRDC3 INTS1 FBXW2 MRPL10 NDUFB3 CCDC14 ZBTB42 SRM BDKRB2 EZH2 NUBP1 GBX1 E2F1 MAPK13 BTRC NUP210L STPG3 PDP2 MOGS ANKRD13C ANGPTL7 HNRNPA2B1 MMP14 ZUP1
VIRMA KANSL1L ANAPC11 B3GALT5 OTOR SUSD1 GP9 SAMD4A STK4 PDE1C COL7A1 SOWAHD ETV4 IQCH CLDN18 CHD4 AK3 APEX1 PCNX1 MKRN2OS NAIF1 PPP2R1A ZKSCAN2 RDH16 EML4
PPM1H AIPL1 SPATC1L DNAJB12 SLC12A9 DCP2 R3HDML ELAC2 GM2A TMEM242 SLC25A33 ARSI IRGQ ALMS1 MECR USP25 LOC100505478 TRIM63 CYP4A11 ASIC3 NAA30 SEC31B GIMAP1-GIMAP5 BFSP1 FOSL1
FAM219B FAM111A MRPL24 OLFML1 PIN4 CENPL CCL1 DOK1 DRC5 IFI35 TMEM218 FBLN2 PRKCQ PKNOX1 SALL4 CCDC121 CDC40 STX19 DPYD ZNF613 NECTIN4 FBXO46 SPNS3 GGACT MRPL45
ULK4 RFC1 MRPS6 ZNF524 TMED5 MAPK8 TANGO2 SLC35E1 RAB38 EIF3A ENDOV SEPHS2 GZMK PSIP1 GYPC ZNF444 CAND2 EGR4 SLC26A6 TRIM29 CCDC82 MYPOP PLAT HGS SEPTIN10
SUN5 ANTXRL CTSB EIF2B3 GCM1 RUVBL1 HHIPL2 TRAF2 DHX57 VAMP7 TAOK3 BOLA3 OR13D1 KLHL18 GOLT1B USH1C SLC25A36 APH1A TREM1 CDC16 TIMM17A ZMAT1 DEPDC1B ATP12A TSC1
RNF103 COA8 ANKRD60 C6orf136 NR1H2 ADCK5 SLC25A16 TSHZ1 MAP1A CASC3 DDX4 EPHA2 EIF3E GADD45GIP1 AURKC SMTNL2 CAVIN3 ACOX2 ESRP2 FARSA CPTP IBSP PCDHB15 SNRNP35 ING5
MCM9 FBXO21 ZNF585A CCT6A TMEM250 GFOD2 MRPL13 SAMD10 OR11L1 NAT10 KIF5A RBMX CIAO1 SPATA22 MCF2 ABHD17A COX18 AAMDC FDXACB1 ANKS6 COPS7A EHMT2 TRNAU1AP LEPROTL1 TOM1L1
MBP GPCPD1 ABCC1 JMY UBE2J1 SP110 ZNF704 GNS SPPL3 MLLT1 FIZ1 NOP58 CPPED1 UVSSA BSND CYBC1 TMEM95 SNPH OR4K2 SETD1A RASA3 GNPDA1 SIAH1 TFPT PPA2
PAN2 ZFYVE21 MLXIP ANKIB1 CEP162 N4BP2 RNF4 TAF6 GPS2 PIPOX INPP5B ATP1B3 EMP2 BARX1 PTPRE HIGD1B DNAJC25 SVIP DOCK8 GNL3 PHLPP1 RALBP1 RASAL3 RAB4A WDR89
SLC22A6 SESN2 STYK1 GBP3 RBM19 CD300LB FAM161B TAB1 TBK1 DCAF4 PIGM CTRB2 UNC5B LSMEM1 DPEP3 TSC22D3 MANEA NUP160 PRF1 GNPTAB CCL20 ZC3HC1 TATDN2 IFTAP CXCL17
GMNN RFXANK TET3 CDHR3 SLC16A11 CNOT11 ARL1 C1QTNF12 ELAVL1 KCNAB3 DNTTIP2 PTGIR UBA1 OIP5 PIK3C2B RNF6 LASP1 SLCO2A1 PSMB3 MAP4K4 TJP1 NXPH3 TRPM2 C3orf62 SARS1
ARHGAP17 ENTPD3 ROR2 SVOPL CLIC4 GHITM KRT23 EMC4 GSTCD IFITM5 E2F8 LMO4 NAV1 EVI2A HSD17B7 IL17A CABCOCO1 CNOT6 NLRP10 MLLT11 METAP2 C16orf46 ARHGAP10 LRBA TMEM11
PODN ZNF112 SHARPIN URGCP SPMAP2L C1R DNASE1 NUP107 IMPG2 PHAX CUX2 CTSK NFE2 HTR5A ERG OR2AG1 YIF1A PRDM4 SASH3 CPSF3 FOXP3 HIGD1A CROCC WARS2 ALDH7A1
TKFC IP6K3 RWDD1 WDR91 PCDHB12 SEC24C ACTL9 ZNF280C STAC2 GSTM5 ARHGEF2 LCOR RUNDC1 ADAM9 RSPH4A ZKSCAN1 ZBTB49 CDK5R2 ZNF639 RGN PRKAG1 EIF4A1 LIAT1 GUCA2A GUCA1B
RNASEH2A ABCB8 KICS2 VPREB3 RP2 HMGB4 B2M ELOVL4 HOXB4 BEGAIN NR2C2AP TAF4 FHIP1B PLA2G5 CDK12 SECISBP2 PEX11B GNAT1 BICD1 TAGLN2 DDIAS FOXI2 FNDC4 OAZ3 GJA3
SLC46A3 NCEH1 CYP4F8 COPG1 LRIG3 CFAP95 CLGN ETFRF1 MAIP1 FAM76B MYF5 SNX3 GCC2 MRPL40 MTUS2 DMAP1 ATP6V1B1 STRA8 POPDC2 HAPLN2 RSAD1 DEFB116 EPB41L1 CFAP263 PDE11A
AGTR1 SCRN2 MOCOS LYPD4 NUDT9 PRKD2 POP4 DEF8 WTAP ASXL1 RABEP2 ZNF316 CYP2R1 DDT GPR45 URI1 SLC44A1 DKK1 SLC12A2 MRI1 ETV3 TBC1D12 KDM3B TSPAN17 TTLL7
NUDCD3 AIFM1 MPLKIP CALHM6 GABRR2 OOSP2 SCARA5 SERPINB4 PNN ALG1 ROR1 TAF4B SEC11C CHGA EMID1 NGDN MAP7D2 ADAMTS4 SEC16B ASB6 DEF6 SYDE1 MED22 WWC1 TRPC5
PIGA ACSS2 ISX COX4I2 FBXO28 GPR137C SEMA6B PATJ SSBP2 MGAT3 PPIP5K2 FAR1 CBX3 GFRAL PLCH2 OR9A2 TEAD4 TULP4 BAX BCAR1 LYSET CBLC ETV6 MTRES1 NMU
MAP3K13 AIFM3 RPS18 ZNF8 SPATA4 RPL7A NEURL3 SCTR SNED1 CENPK HDGFL3 P2RY1 BAZ2A VIPAS39 POLD3 CATSPER2 ARMC6 SLC47A1 NAP1L2 SCUBE3 C1orf53 FASTKD1 PGPEP1L SLC40A1 UBASH3A
ZMYM6 ATP5MJ MMP25 PLA2G3 FZR1 ATPSCKMT SLC12A5 TSPYL4 NSD2 UGT2A3 ADSS1 PI15 UGT8 TRIM33 TRMT112 NCSTN MLLT6 KLC3 C18ORF21 GABRG3 TECRL NUMB TATDN3 WDR64 CEP43
HOXA2 TSLIG1 PGPEP1 CRYBG1 GAB3 CLCN2 GREM1 HSF5 CD28 PSMD12 PYCR3 NMUR1 FAM151B CBFA2T2 TTLL1 NARS2 ARF4 PCDH10 TBC1D10A TCOF1 FFAR4 KLC4 KIF1C BABAM2 MBLAC2
CRP TSPAN8 CDC25A KIF11 KDM7A CRYGS MED14 GBA2 SRGAP2 HDAC2 THEM5 ZNF518B PHF24 WDR73 PPHLN1 RPL6 CCDC159 FNBP4 TRIM17 ZCCHC4 CETN2 ROBO4 WDR44 DPF2 AGAP3
TRMT6 TMPRSS7 BRWD3 C8orf33 ITGB1BP2 BCL7C BEND5 RASA1 PSMD14 ZBTB39 OSTF1 CFAP97 CCT8L2 VPS37A LCN12 GMPPA ATXN2 ZNF516 ISY1-RAB43 HIP1 PPP1R16A FAM209B COL13A1 OSBPL7 TVP23A
AP3B2 ABCC5 BST1 SCAMP2 LIM2 PSPH RETREG3 ABCA3 CYP1A2 FCMR GDAP2 SQSTM1 DDX46 PLSCR5 PPP2CB SLC29A3 DOK5 CSTF1 TOP1MT C7orf25 LYPD5 AHCYL1 MCOLN3 SNX30 IGF2R
ZBTB17 PCDHB2 MMP12 SDF2L1 JSRP1 ITPRIP NDRG4 CEP70 ANG RGS10 ATP13A4 NAA60 MAPK14 CCDC9B FBLN5 RIMS2 SPG7 TEDDM1 TIGD3 RHPN2 RAB3A IRGM RPS6 FAF1 PIEZO2
ANGPT1 PAH DUSP11 EEF2KMT TCIM RAB22A AGRP RSU1 MCMDC2 ZFAT SDHAF2 ZFAND4 KIF13B UPP1 SEC11A CFAP251 SEMA3F CISD1 MIEF1 ATP6V1G1 INIP MAPKAPK3 CLK2 LOXL2 ASF1B
UBE2E3 TRIP6 RNF13 FBXL20 OLFML2B NKAPL ZSCAN30 MCM7 RGS18 SDR42E1 PTPN21 PRKX HEYL CLEC10A SLC13A3 MLXIPL ITSN1 TSSK2 B3GNT3 MED23 DMGDH CD84 DHCR7 PIP4P2 BMP6
TAF15 SORCS3 NKIRAS1 SIX3 GABPB2 FBXO36 TAF12 STK11 DLC1 RSRC1 FBXO5 NCKAP5 CD164L2 USP49 MCEMP1 MRPL33 CYP26B1 UBASH3B OR52J3 ARHGEF1 TMEM68 KL EDNRA KCNA2 B9D1
TMEM17 SHANK2 ERMAP MARCHF3 EP400 TENT5D FURIN WDR82 IFNG HEPACAM IFNB1 TBC1D2 CFAP184 CHST9 HAUS7 POLR2E AGPAT2 DLST RBBP5 YJU2B HOXB3 CYP2S1 ANKLE1 STARD10 ITGB4
ECSIT FEN1 KLF4 ACSM4 EXOC3L2 ARHGAP42 IFNA4 PDLIM5 VPS37C MARCHF8 NFS1 CHD6 ARFIP2 CLASP2 BCL2L15 MBTPS2 NACC2 HELB CLDN23 CLCN1 RAD21 KRT12 MATCAP2 GIPR ACTG2
TPGS1 CDH26 PFDN4 SESN3 DHX38 SLC46A2 MPP1 STOML2 PREX2 ZZEF1 AKAP8L CXCR5 CSTF3 WDR36 KCNN3 SORD NEFH SPTA1 ZNF771 AASDHPPT LAG3 IDH3G NDUFS1 LAPTM4B LIMA1
ITGA7 PTBP3 FHIP1A PLEKHD1 MRPL46 TRIM37 HACD4 MYO1D FADD TMEM174 SCAPER ECE1 POLR1H SMIM19 DYNC2I1 EAF1 TTYH1 BAK1 NDUFA5 ADGRL2 CD300A IRF2BP1 CHPF SAP18 NSMCE4A
RPL26 C10orf71 NR6A1 TENT4B THG1L ZNF787 PPT1 PAM16 DTNB BPGM LRRFIP1 STARD9 KCNV1 PP2D1 SYNGR4 BRSK1 FZD4 SUGCT LGR6 EZH1 MZT1 NUP54 PFKFB4 GTF2F2 DAAM2
EMC10 PIP5K1A PTK6 AK1 YTHDF1 CPB2 TM4SF4 NFIC POLRMT PLAU ELMOD3 IL17RD MAP3K12 HADH CLPSL2 LRCH1 PRDX5 HAPLN4 MEDAG VWA5A TBC1D25 NDUFA2 ASAH1 RTTN EBF1
CNTRL ZNF292 SLFN12L TDRD9 AGGF1 FEZF1 FAM234A SEMA5A JAK3 FCGR1A RAPGEF1 BBIP1 TMC8 UBA7 UTP6 PXMP4 GPR87 THBS2 CHCHD1 DNAJB8 ENPP6 PRRT4 VSIG4 COPS5 TEX30
LNX1 PAGR1 NICN1 UBL4B ASCC1 BRME1 BRD9 ANKRD26 MCRIP2 HOXB6 FAAP100 ABTB2 USP27X TLR1 GGA1 CDCP1 SLC25A30 CLEC12B POLR2K NCK1 CHRDL1 CRNKL1 GPR119 DNAAF19 CLEC1A
TAS1R3 ZNF622 WT1 ZNF688 SIX5 TAF1C PLEKHG6 THOC2 DOCK5 HOXA4 NMRAL1 PGLYRP2 NFYC ATAD2B SERPINB7 ERICH1 CDC20 FTSJ1 C2orf68 POC5 POLR1E MAN2A2 KRT79 CRACR2B RNF157
OR1L8 WHRN ING4 AGPS IRS2 CGNL1 LGMN KCNG1 OLR1 SF3B5 PLCG1 RAB2B TBX4 KMT5A BDKRB1 CNTN6 PBK ILRUN TAAR6 LINGO4 JAG1 CIDEC ZFP62 RPL4 SEPTIN14
ZBTB7A NDUFB7 ACSL6 MON1B TSC22D4 SLC38A2 LRIT1 EDN1 RTP4 CRLF2 MTX2 KIF6 TIMM21 GRHL1 COG7 SARS2 BTG4 ORC6 TNNT2 GRSF1 NCOA1 GTSF1 NXT2 FNTB PC
C1orf50 ATP10A PPWD1 CCDC134 WDR59 CYTL1 HPGDS RBM47 TEX12 OBI1 NDUFA8 SCN11A LRRC2 DDX42 P3H4 PKIG KCNN4 ADGRG7 RANBP17 BBOF1 MCUB HEG1 CIMIP5 MAPKAPK5 GK2
ZBTB22 UXS1 MRM3 SLC1A1 TRIP13 TOMM22 DHX29 SLC19A1 HTRA3 KCTD13 TMEM151B ZNF317 SNX22 AMELY TIFA ARHGAP35 AASS CAPN7 RRP1B TNFRSF12A GAL3ST2 MAST3 CYGB POLD1 SLC16A6
DRAM2 INCENP FBXO4 CERS2 IFT46 TRAF3IP3 CRBN TMEM255B WAC TMC4 NRTN PTCHD4 DDX56 TRMT10A ZBED5 FITM1 TH
